Relations of Homo sapiens MYL12B in curated interaction databases, through Pathway Commons

MYL12B interacts with ACTA2 (IntAct) [PMID 19328794]; ACTB (IntAct) [PMID 19328794]; AGRN (BioGRID) [PMID 29872149]; AHCY (IntAct) [PMID 28877994]; ANLN (BioGRID) [PMID 31586073]; AR (BioGRID) [PMID 32814769]; ARRB1 (IntAct/BioGRID) [PMID 17620599]; AURKB (BioGRID) [PMID 31586073]; BECN1 (IntAct) [PMID 20562859]; BTF3 (BioGRID) [PMID 33644029]; BTRC (BioGRID) [PMID 36199071]; CBL (BioGRID) [PMID 36470425]; CBX3 (IntAct/BioGRID) [PMID 27705803]; CCNF (BioGRID) [PMID 33729478]; CDK2 (BioGRID) [PMID 21319273]; CDK9 (BioGRID) [PMID 26209609]; CFTR (IntAct) [PMID 29924966]; CHMP4B (BioGRID) [PMID 31586073]; CHMP4C (BioGRID) [PMID 31586073]; CIT (BioGRID) [PMID 31586073]; CPSF6 (IntAct/BioGRID) [PMID 27173435]; CRYL1 (BioGRID) [PMID 27684187]; CTNNB1 (BioGRID) [PMID 27684187]; CTTN (IntAct) [PMID 28877994]; CUEDC1 (BioGRID) [PMID 33961781].
MYL12B interacts with CUL1 (IntAct/BioGRID) [PMID 21145461]; DAPK1 (BioGRID) [PMID 15616583]; DAPK3 (IntAct) [PMID 17126281, 21487036]; DDRGK1 (BioGRID) [PMID 32807901]; DDX39A (BioGRID) [PMID 32393512]; DDX39B (BioGRID) [PMID 27684187]; DPP7 (BioGRID) [PMID 24981860]; ECT2 (BioGRID) [PMID 31586073]; EFCAB7 (BioGRID) [PMID 33961781]; ESR2 (BioGRID) [PMID 29509190]; FBXO25 (BioGRID) [PMID 20473970]; FN1 (IntAct) [PMID 19738201]; FOXD3 (IntAct/BioGRID) [PMID 25609649]; FOXP1 (IntAct/BioGRID) [PMID 25609649]; GABRA1 (BioGRID) [PMID 36030824]; GRB2 (IntAct/BioGRID) [PMID 24189400]; GTF2B (IntAct) [PMID 19328794]; HAUS1 (BioGRID) [PMID 23443559]; HDAC6 (BioGRID) [PMID 35676659]; HEXIM1 (BioGRID) [PMID 29845934]; HSPA1A (BioGRID) [PMID 32687490]; HSPA1B (BioGRID) [PMID 32687490]; HSPA7 (BioGRID) [PMID 32687490]; HSPB1 (IntAct/BioGRID) [PMID 25277244]; HTRA2 (IntAct/BioGRID) [PMID 31617661].
MYL12B interacts with IGF2BP3 (BioGRID) [PMID 35031058]; IMMP1L (IntAct/BioGRID) [PMID 31617661]; IMMP2L (IntAct/BioGRID) [PMID 31617661]; IQCE (BioGRID) [PMID 33961781]; IQGAP1 (BioGRID) [PMID 33961781]; IQGAP2 (BioGRID) [PMID 33961781]; ISG15 (BioGRID) [PMID 33024031]; ITGA4 (BioGRID) [PMID 22623428]; KBTBD4 (BioGRID) [PMID 33417871]; KDM4A (IntAct/BioGRID) [PMID 24981860]; KIF14 (BioGRID) [PMID 31586073]; KIF20A (BioGRID) [PMID 31586073]; KIF23 (BioGRID) [PMID 31586073]; L1TD1 (IntAct) [PMID 25702638]; LARP7 (BioGRID) [PMID 29845934]; LARS1 (BioGRID) [PMID 27684187]; LGALS3 (BioGRID) [PMID 24755837]; LRRK2 (BioGRID) [PMID 20876399]; MCM2 (BioGRID) [PMID 25963833]; MEPCE (BioGRID) [PMID 29845934]; MOB2 (BioGRID) [PMID 24981860]; MOB4 (BioGRID) [PMID 37536630]; MRPS18C (BioGRID) [PMID 35271311]; MYC (BioGRID) [PMID 35013218]; MYH10 (BioGRID) [PMID 24981860, 33961781].
MYL12B interacts with MYH11 (IntAct) [PMID 19328794]; MYH14 (BioGRID) [PMID 33961781]; MYH15 (BioGRID) [PMID 33961781]; MYH9 (BioGRID) [PMID 24981860, 33961781, 35271311]; MYL6 (BioGRID) [PMID 24981860, 33961781, 35271311]; MYL6B (BioGRID) [PMID 35271311]; MYL9 (BioGRID) [PMID 35271311]; MYLIP (BioGRID) [PMID 10593918]; MYLK (BioGRID) [PMID 36736316]; MYO18A (BioGRID) [PMID 33961781, 35271311]; MYO19 (BioGRID) [PMID 33961781]; MYO3A (BioGRID) [PMID 33961781]; MYO3B (BioGRID) [PMID 33961781]; MYO5A (BioGRID) [PMID 33961781]; MYO6 (BioGRID) [PMID 33961781]; NAPA (IntAct) [PMID 28877994]; NAPG (IntAct) [PMID 28877994]; NCAPD3 (IntAct) [PMID 29028794]; NCBP3 (IntAct) [PMID 26382858]; NINL (BioGRID) [PMID 26485645]; NSMF (IntAct/BioGRID) [PMID 32296183]; OCRL (IntAct) [PMID 25107275]; PA2G4 (IntAct/BioGRID) [PMID 27173435]; PAN2 (BioGRID) [PMID 23398456]; PAX5 (BioGRID) [PMID 25609649].
MYL12B interacts with PHGDH (IntAct) [PMID 28877994]; PLEKHA4 (BioGRID) [PMID 31091453]; PLEKHA7 (IntAct) [PMID 28877994]; POLR3A (BioGRID) [PMID 35271311]; PPP6C (BioGRID) [PMID 35271311]; PRC1 (BioGRID) [PMID 31586073]; PRKAB2 (IntAct) [PMID 24625528]; PRKN (BioGRID) [PMID 25959826, 35256949]; RAD18 (BioGRID) [PMID 27377895]; RHOG (IntAct) [PMID 33513601]; RHOV (BioGRID) [PMID 31871319]; RIGI (BioGRID) [PMID 32513696]; RPN1 (IntAct) [PMID 28877994]; RPRD1B (IntAct) [PMID 28877994]; RPSA (IntAct) [PMID 28877994]; RRBP1 (IntAct) [PMID 28877994]; RSPRY1 (IntAct) [PMID 28877994]; SAFB (IntAct) [PMID 28877994]; SDC4 (IntAct) [PMID 28877994]; SEC13 (IntAct) [PMID 28877994]; SEC23A (IntAct) [PMID 28877994]; SEC23B (IntAct) [PMID 28877994]; SEC24C (IntAct) [PMID 28877994]; SEH1L (IntAct) [PMID 28877994]; SEMA7A (IntAct) [PMID 28877994].
MYL12B interacts with SENP7 (IntAct/BioGRID) [PMID 27705803]; SEPHS1 (IntAct) [PMID 28877994]; SEPTIN2 (IntAct) [PMID 28877994]; SEPTIN7 (IntAct) [PMID 28877994]; SERPINH1 (IntAct) [PMID 28877994]; SET (IntAct) [PMID 28877994]; SETD1A (IntAct) [PMID 28877994]; SETD7 (IntAct/BioGRID) [PMID 24981860]; SF1 (IntAct) [PMID 28877994]; SFPQ (IntAct) [PMID 28877994]; SGF29 (IntAct) [PMID 28877994]; SGTA (IntAct) [PMID 28877994]; SH3GL1 (IntAct) [PMID 28877994]; SH3KBP1 (IntAct) [PMID 28877994]; SHKBP1 (IntAct) [PMID 28877994]; SIPA1L3 (IntAct) [PMID 28877994]; SLBP (IntAct) [PMID 28877994]; SMN1 (IntAct) [PMID 28877994]; SMN2 (IntAct) [PMID 28877994]; SMTN (IntAct) [PMID 28877994]; SND1 (IntAct/BioGRID) [PMID 27173435]; SNRNP70 (IntAct) [PMID 28877994]; SNW1 (IntAct) [PMID 28877994]; SNX9 (IntAct) [PMID 28877994]; SORBS1 (IntAct) [PMID 28877994].
MYL12B interacts with SORBS2 (IntAct) [PMID 28877994]; SPINT1 (IntAct) [PMID 28877994]; SPTAN1 (IntAct) [PMID 28877994]; SPTBN1 (IntAct) [PMID 28877994]; SQSTM1 (IntAct) [PMID 28877994]; SRC (IntAct) [PMID 28877994]; SRRM2 (IntAct) [PMID 28877994]; SRRT (IntAct) [PMID 28877994]; SSR1 (IntAct) [PMID 28877994]; STAU1 (BioGRID) [PMID 36232890]; STOML2 (IntAct) [PMID 28877994]; STON2 (IntAct) [PMID 28877994]; TES (BioGRID) [PMID 28378594]; TPT1 (IntAct) [PMID 27607350]; TRAP1 (IntAct/BioGRID) [PMID 27173435]; TRIM24 (IntAct/BioGRID) [PMID 24981860]; TRIM25 (BioGRID) [PMID 29117863]; TRIM67 (BioGRID) [PMID 36215168]; TSPYL6 (IntAct/BioGRID) [PMID 24981860]; UBE2N (IntAct/BioGRID) [PMID 27173435]; UBE3B (BioGRID) [PMID 33961781]; UFL1 (BioGRID) [PMID 32807901]; USP45 (IntAct/BioGRID) [PMID 19615732, 25538220]; VCAM1 (IntAct) [PMID 19738201]; WDR76 (BioGRID) [PMID 31353912].
MYL12B interacts with WDR77 (BioGRID) [PMID 28977470]; YWHAQ (BioGRID) [PMID 20618440]; ZBTB2 (BioGRID) [PMID 33301849]; ZNF518A (IntAct/BioGRID) [PMID 27705803].